Organism: Homo sapiens
Source: Enrichr library ARCHS4 TFs Coexp
Set type: genes whose expression correlates most with the named gene across public RNA-seq samples
Resource: http://amp.pharm.mssm.edu/archs4

Genes (299):
RSPRY1, ST18, C18orf32, FAM110B, PXYLP1, MBD5, RGMB, BICD1, XKR4, CLASP2, TRIM2, RP11-453E17.4, NDUFA5P3, DCLK2, DNAH10OS, RP11-315D13.1, KIFAP3, BLCAP, RUFY2, PPP1R2P6, NDUFA5P2, STMN1, DYNC1I2, NECAP1, NEDD4L,
FNBP1L, KLF12, CRMP1, SLITRK1, CD200, NAV1, TNNI1, ZBTB18, MAP2, VPS26BP1, LCOR, ACTL6B, TP53BP1, ANK3, CYP2R1, FOXG1, ABI2, ROBO2, XPR1, STMN4, STOX2, ADAM5, ZNF292, NSG2, RUFY3,
PPP1R2, RTN1, PCDHGB6, CCNI, KLF7P1, TTC3, PNPLA8, RPL31P52, AC027612.6, MAP1B, ETV5, FXYD6, KLC1, DPYSL3, CEP170, ST8SIA2, JAKMIP2, NREP, RNF24, CELF5, ZNF772, KIF1B, MED7, MRPS7, RNF41,
KMT2E, WSB1, OGA, NOL4L, PCBP4, TUBB2B, B3GALT2, CLASP1, KAT6B, ANGPT4, HEYL, DRAXIN, OR10V3P, SYNJ2, ERV3-1, DPYSL5, RP11-697E2.9, ENPP7P1, FBXL2, KIF5C, RIMKLB, PMPCB, FEZ1, UCHL1, AMER2,
TOB2, PRMT2, SERINC1, SP2, GRIA1, MATCAP1, AKAP9, DLX1, NBPF20, ZDHHC4, STMN2, RTN3, TUBB3, RP3-403A15.5, MARCHF6, SRGAP1, PALM2AKAP2, BMERB1, NPHP4, ELAVL4, CRK, KIF3A, ANKRD12, NUDT3, ZC2HC1A,
RFX3, EXOC1, GRIK2, FBXL7, DPYSL2, KCNB1, PGM2L1, RBSN, RBFOX2, ZNF610, ZNF449, SBDSP1, GPHN, ZNF699, PGAP1, REEP1, SERBP1P5, JPT1, CFAP20, OSBPL6, PAK3, SETBP1, SOX4, PAK5, ATCAY,
RP11-680L20.1, NOTCH2NLA, PTPRO, TMEM35A, CEP164, AKT3, NCAM1, CDK5R1, ZNF627, CDC37L1, TUBB2BP1, SAR1B, TAGLN3, SYT11, GRIP1, CSDC2, CLIP1, MTSS1, MYH13, KIAA0408, PPP1R10, ACVR2A, RP11-17M15.2, BASP1, KARS1,
POU3F3, NOVA1, GTF2IP7, MAGED4B, MAP6, ZNF608, RFXAP, SOX11, DEFB103A, DLX6, CASS4, RP1-206D15.5, KIDINS220, HECTD2, ATAT1, GRIK1, BEX1, DCLK1, RPL21P44, SLC7A10, KIF21A, YPEL1, ADD2, TERF2IP, MYT1,
MYT1L, C2orf69, MAGED4, AP3B2, ZNF425, CELF3, CSRNP3, SCN3A, DCX, TCF7L1, FSIP1, LRRC7, DTD1, TUBB2A, FAM9A, RASAL2, SRGAP3, KALRN, CELF4, ZDHHC17, SANBR, BLACE, PPFIA2, RP11-301G23.1, CTNNA2,
INA, HSDL1, MPP3, GNG2, CCDC9B, EPHA5, RP11-74E24.2, CPT1C, ZNF300, SPECC1L, KRT18P63, GRIA3, TUBA1A, NMNAT2, AUTS2, LSM1, ELAVL2, RALGPS1, RUNX1T1, GDAP1, PKIA, MLLT11, UBE2G1, CASK, GSTA4,
ZBED6, APBB2, USP11, VN1R76P, ARK2C, CBX1P3, TRO, FBXO16, TBC1D14, EFR3B, ZNF382, AC074367.1, SEPTIN3, SHPRH, OXGR1, NFASC, GDAP1L1, DCC, HOMER1, ATP6V1A, DNER, SCN3B, ENO2, CTC-412M14.5, SNCAIP,
CCDC88A, MYO5A, FZD3, RC3H1, ATL1, ALPK3, GARRE1, C19orf18, EP400P1, CADM1, ZNF286B, ZFP37, TET2, CDCA4P1, DNAAF9, CXADR, DACT1, TCF4, TCAF1, SAMD14, IP6K3, MAGED1, SP1, ELAVL3

Gene set: KLF7 human tf ARCHS4 coexpression
